# RHOH

Organism: Homo sapiens
Source: miEAA, miRTarBase mature

microRNAs (30):
hsa-miR-1227-3p, hsa-miR-150-5p, hsa-miR-186-3p, hsa-miR-3065-5p, hsa-miR-340-3p, hsa-miR-3609, hsa-miR-365a-3p, hsa-miR-421, hsa-miR-455-5p, hsa-miR-4701-5p, hsa-miR-4715-3p, hsa-miR-4735-5p, hsa-miR-4775, hsa-miR-500b-3p, hsa-miR-505-3p, hsa-miR-520g-3p, hsa-miR-520h, hsa-miR-548ah-5p, hsa-miR-590-3p, hsa-miR-6515-3p, hsa-miR-676-5p, hsa-miR-6778-3p, hsa-miR-6787-3p, hsa-miR-6807-5p, hsa-miR-6817-3p,
hsa-miR-6827-3p, hsa-miR-6873-3p, hsa-miR-7110-3p, hsa-miR-7159-5p, hsa-miR-9-5p
